Organism: Homo sapiens
Source: Enrichr library Orphanet Augmented 2021
Set type: genes associated with a disease
Resource: http://www.orphadata.org/

Genes (101):
- POLR2B (RNA polymerase II subunit B)
- DHX15 (DEAH-box helicase 15)
- HNRNPK (heterogeneous nuclear ribonucleoprotein K)
- BCLAF1 (BCL2 associated transcription factor 1)
- HNRNPH1 (heterogeneous nuclear ribonucleoprotein H1)
- RBM25 (RNA binding motif protein 25)
- ANAPC1 (anaphase promoting complex subunit 1)
- TRIP12 (thyroid hormone receptor interactor 12)
- PRRC2C (proline rich coiled-coil 2C)
- ANKRD17 (ankyrin repeat domain 17)
- SART3 (spliceosome associated factor 3, U4/U6 recycling protein)
- LRPPRC (leucine rich pentatricopeptide repeat containing)
- RANBP2 (RAN binding protein 2)
- TOP2B (DNA topoisomerase II beta)
- DDX42 (DEAD-box helicase 42)
- PRPF8 (pre-mRNA processing factor 8)
- HNRNPA3 (heterogeneous nuclear ribonucleoprotein A3)
- RBBP6 (RB binding protein 6, ubiquitin ligase)
- IREB2 (iron responsive element binding protein 2)
- DHX9 (DExH-box helicase 9)
- ACIN1 (apoptotic chromatin condensation inducer 1)
- UBP1 (upstream binding protein 1)
- BAZ1B (bromodomain adjacent to zinc finger domain 1B)
- PSME4 (proteasome activator subunit 4)
- AHCTF1 (AT-hook containing transcription factor 1)
- RBM27 (RNA binding motif protein 27)
- SLTM (SAFB like transcription modulator)
- ZNF318 (zinc finger protein 318)
- CTCF (CCCTC-binding factor)
- LARP1 (La ribonucleoprotein 1, translational regulator)
- PPP6R3 (protein phosphatase 6 regulatory subunit 3)
- GSPT1 (G1 to S phase transition 1)
- SON (SON DNA and RNA binding protein)
- ILF3 (interleukin enhancer binding factor 3)
- RALGAPB (Ral GTPase activating protein non-catalytic subunit beta)
- ADNP (activity dependent neuroprotector homeobox)
- CDV3 (CDV3 homolog)
- THRAP3 (thyroid hormone receptor associated protein 3)
- UBQLN1 (ubiquilin 1)
- SNRNP200 (small nuclear ribonucleoprotein U5 subunit 200)
- TOPBP1 (DNA topoisomerase II binding protein 1)
- CHD8 (chromodomain helicase DNA binding protein 8)
- PDS5A (PDS5 cohesin associated factor A)
- DDX21 (DExD-box helicase 21)
- CDK12 (cyclin dependent kinase 12)
- WAC (WW domain containing adaptor with coiled-coil)
- HNRNPL (heterogeneous nuclear ribonucleoprotein L)
- PNN (pinin, desmosome associated protein)
- CSNK2A2 (casein kinase 2 alpha 2)
- TCF20 (transcription factor 20)
- TASOR2 (transcription activation suppressor family member 2)
- SET (SET nuclear proto-oncogene)
- HUWE1 (HECT, UBA and WWE domain containing E3 ubiquitin protein ligase 1)
- CAPRIN1 (cell cycle associated protein 1)
- TAF1 (TATA-box binding protein associated factor 1)
- TCERG1 (transcription elongation regulator 1)
- UBTF (upstream binding transcription factor)
- PAPOLA (poly(A) polymerase alpha)
- DDX3X (DEAD-box helicase 3 X-linked)
- YTHDC1 (YTH N6-methyladenosine RNA binding protein C1)
- MDN1 (midasin AAA ATPase 1)
- TRIM33 (tripartite motif containing 33)
- ICE1 (interactor of little elongation complex ELL subunit 1)
- CNOT1 (CCR4-NOT transcription complex subunit 1)
- AP1G1 (adaptor related protein complex 1 subunit gamma 1)
- USP7 (ubiquitin specific peptidase 7)
- CNOT6 (CCR4-NOT transcription complex subunit 6)
- CHD4 (chromodomain helicase DNA binding protein 4)
- MTREX (Mtr4 exosome RNA helicase)
- WAPL (WAPL cohesin release factor)
- SMARCA5 (SNF2 related chromatin remodeling ATPase 5)
- TPR (translocated promoter region, nuclear basket protein)
- DDX46 (DEAD-box helicase 46)
- USP24 (ubiquitin specific peptidase 24)
- MED14 (mediator complex subunit 14)
- PRP4K (pre-mRNA processing factor kinase PRP4K)
- U2SURP (U2 snRNP associated SURP domain containing)
- HNRNPU (heterogeneous nuclear ribonucleoprotein U)
- HNRNPD (heterogeneous nuclear ribonucleoprotein D)
- XPO1 (exportin 1)
- SMARCC1 (SWI/SNF related BAF chromatin remodeling complex subunit C1)
- INO80 (INO80 complex ATPase subunit)
- KHDRBS1 (KH RNA binding domain containing, signal transduction associated 1)
- PUM2 (pumilio RNA binding family member 2)
- KPNB1 (karyopherin subunit beta 1)
- TNRC6A (trinucleotide repeat containing adaptor 6A)
- UBR5 (ubiquitin protein ligase E3 component n-recognin 5)
- SFPQ (splicing factor proline and glutamine rich)
- PPP1CC (protein phosphatase 1 catalytic subunit gamma)
- RFX7 (regulatory factor X7)
- SCAF8 (SR-related CTD associated factor 8)
- PPP4R3A (protein phosphatase 4 regulatory subunit 3A)
- USP34 (ubiquitin specific peptidase 34)
- BRD7 (bromodomain containing 7)
- YLPM1 (YLP motif containing 1)
- RBM26 (RNA binding motif protein 26)
- NUP153 (nucleoporin 153)
- EIF3A (eukaryotic translation initiation factor 3 subunit A)
- RBM12 (RNA binding motif protein 12)
- SUPT16H (SPT16 homolog, facilitates chromatin remodeling subunit)
- TLK2 (tousled like kinase 2)

Gene set: 16p13.2 microdeletion syndrome ORPHA:500055
